Organism: Homo sapiens
Source: Gene Ontology annotations
Aspect: cellular component
Evidence codes: IBA biological aspect of ancestor

Genes annotated directly (3):
- NUP155 (nucleoporin 155): part of, IBA
- NUP188 (nucleoporin 188): part of, IBA
- NUP205 (nucleoporin 205): part of, IBA

GO term: nuclear pore inner ring
A subcomplex of the nuclear pore complex (NPC) that forms the inner rings of the core scaffold, a lattice-like structure that gives the NPC its shape and strength. In S. cerevisiae, the two inner rings are each composed of Nup192p, Nup188p, Nup170p and Nup157p. In vertebrates, the two inner rings are each composed of Nup205, Nup188 and Nup155. Components are arranged in 8-fold symmetrical 'spokes' around the central transport channel. A single 'spoke', can be isolated and is sometimes referred to as the Nup170 complex.
Identifier: GO:0044611
Synonyms: Nup170 complex
Parent terms: is a nuclear protein-containing complex; part of nuclear pore
